Organism: Homo sapiens
Source: Gene Ontology annotations
Aspect: molecular function
Evidence codes: EXP inferred from experiment; IBA biological aspect of ancestor; IDA direct assay; IEA electronic annotation; ISS sequence or structural similarity

Genes annotated directly (12):
- PARP11 (poly(ADP-ribose) polymerase family member 11): enables, EXP PMID:25043379; IEA
- PARP4 (poly(ADP-ribose) polymerase family member 4): enables, IEA
- TIPARP (TCDD inducible poly(ADP-ribose) polymerase): enables, EXP PMID:30373764; IEA
- TNKS (tankyrase): enables, IEA
- PARP3 (poly(ADP-ribose) polymerase family member 3): enables, IDA PMID:20064938; IDA PMID:25043379; EXP PMID:27530147; IBA; 1 more
- PARP10 (poly(ADP-ribose) polymerase family member 10): enables, EXP PMID:18851833; EXP PMID:25043379; IEA
- TNKS2 (tankyrase 2): enables, IEA
- PARP16 (poly(ADP-ribose) polymerase family member 16): enables, IDA PMID:25043379; IDA PMID:34314702; IEA
- PARP14 (poly(ADP-ribose) polymerase family member 14): enables, EXP PMID:27796300; IEA
- PARP15 (poly(ADP-ribose) polymerase family member 15): enables, ISS; IEA
- PARP1 (poly(ADP-ribose) polymerase 1): enables, IDA PMID:19764761; EXP PMID:25043379; IDA (has input NELFE; part of positive regulation of DNA-templated transcription, elongation) PMID:27256882; IBA; 1 more
- PARP2 (poly(ADP-ribose) polymerase 2): enables, IDA PMID:25043379; IBA; IEA

GO term: NAD+-protein-glutamate ADP-ribosyltransferase activity
Catalysis of the reaction: L-glutamyl-[protein] + NAD+ = 5-O-(ADP-D-ribosyl)-L-glutamyl-[protein] + nicotinamide.
Identifier: GO:0140807
Parent terms: is a NAD+-protein mono-ADP-ribosyltransferase activity
Child terms with annotated genes: NAD+-histone H2BE35 glutamate ADP-ribosyltransferase activity (1)
